Organism: Homo sapiens
Source: miEAA, GO Annotations indirect mature

microRNAs (52):
hsa-let-7b-5p, hsa-miR-1-3p, hsa-miR-106b-5p, hsa-miR-125b-2-3p, hsa-miR-1273h-5p, hsa-miR-149-3p, hsa-miR-15a-5p, hsa-miR-204-5p, hsa-miR-211-5p, hsa-miR-30a-5p, hsa-miR-30b-3p, hsa-miR-30c-1-3p, hsa-miR-30c-2-3p, hsa-miR-3122, hsa-miR-320a-3p, hsa-miR-324-5p, hsa-miR-34a-5p, hsa-miR-3613-3p, hsa-miR-363-5p, hsa-miR-3658, hsa-miR-3689a-3p, hsa-miR-3689b-3p, hsa-miR-3689c, hsa-miR-3913-5p, hsa-miR-4282,
hsa-miR-4446-5p, hsa-miR-4457, hsa-miR-450a-1-3p, hsa-miR-4511, hsa-miR-4517, hsa-miR-4728-5p, hsa-miR-4755-5p, hsa-miR-5006-3p, hsa-miR-513b-5p, hsa-miR-520d-5p, hsa-miR-524-5p, hsa-miR-548b-3p, hsa-miR-6089, hsa-miR-615-3p, hsa-miR-623, hsa-miR-6505-5p, hsa-miR-6513-5p, hsa-miR-6745, hsa-miR-6779-5p, hsa-miR-6780a-5p, hsa-miR-6785-5p, hsa-miR-6788-5p, hsa-miR-6799-5p, hsa-miR-6832-3p, hsa-miR-6883-5p,
hsa-miR-7106-5p, hsa-miR-887-5p

microRNA set: nucleolar ribonuclease P complex (GO:0005655)
